Organism: Xenopus tropicalis
Source: Alliance of Genome Resources disease annotations
Evidence codes: IEA electronic annotation

Associated genes (1):
- tinf2 (TERF1 (TRF1)-interacting nuclear factor 2): implicated via orthology, IEA based on TINF2 (Hsa)

Disease: Revesz syndrome
A dyskeratosis congenita that has material basis in a mutation of the TINF2 gene on chromosome 14q12.
Identifier: DOID:0070026
Synonyms: DKCA5; dyskeratosis congenita, autosomal dominant 5; exudative retinopathy with bone marrow failure; Revesz Debuse syndrome
Parent terms: is a syndrome; is a Autosomal Dominant Dyskeratosis Congenita; is a Metabolic Bone Diseases
